decreased protein-protein interaction during cellular response to methyl methanesulfonate
Schizosaccharomyces pombe, PomBase single-locus phenotype annotations

A molecular function phenotype in which the binding of one protein to another occurs to a lower extent than normal during a cellular response to methyl methanesulfonate. The relevant proteins may include the one encoded by the mutated gene, or may both be encoded by different genes.

Identifier: FYPO:0005293
Synonyms: decreased protein binding during cellular response to methyl methanesulfonate; decreased protein-protein interaction during cellular response to MMS; reduced protein-protein interaction during cellular response to methyl methanesulfonate
Parent terms: is a decreased protein-protein interaction

Genes whose perturbation gives this phenotype (1):
- rad17 (RFC-like checkpoint protein Rad17): rad17-K118E (amino_acid_mutation, Not assayed or wild type, microscopy) PMID:11313455
